apical plasma membrane
Saccharomyces cerevisiae S288C, Gene Ontology annotations

The region of the plasma membrane located at the apical end of the cell.

Identifier: GO:0016324
Parent terms: is a plasma membrane region; part of apical part of cell
Aspect: cellular component
Evidence codes: IBA biological aspect of ancestor

Genes annotated directly (1):
- VHC1 (Vhc1p): is active in, IBA
